Organism: Homo sapiens
Source: Harmonizome dataset GeneRIF Biological Term Annotations
Set type: biological term
Association: gene-biological term associations from literature-supported statements describing functions of genes
Measurement: association by literature curation

Genes (74):
- ABI1 (abl interactor 1)
- ABL1 (ABL proto-oncogene 1, non-receptor tyrosine kinase)
- ACE (angiotensin I converting enzyme)
- ACTR2 (actin related protein 2)
- ACTR3 (actin related protein 3)
- ADIPOQ (adiponectin, C1Q and collagen domain containing)
- ADRA1A (adrenoceptor alpha 1A)
- ADRB1 (adrenoceptor beta 1)
- AGTR1 (angiotensin II receptor type 1)
- ARF1 (ARF GTPase 1)
- ATP2B1 (ATPase plasma membrane Ca2+ transporting 1)
- BAX (BCL2 associated X, apoptosis regulator)
- BCL2 (BCL2 apoptosis regulator)
- BCR (BCR activator of RhoGEF and GTPase)
- BDNF (brain derived neurotrophic factor)
- BID (BH3 interacting domain death agonist)
- CASP9 (caspase 9)
- CDK1 (cyclin dependent kinase 1)
- CLDN11 (claudin 11)
- CRP (C-reactive protein)
- CST3 (cystatin C)
- CTF1 (cardiotrophin 1)
- CYBA (cytochrome b-245 alpha chain)
- CYCS (cytochrome c, somatic)
- CYFIP1 (cytoplasmic FMR1 interacting protein 1)
- CYP11B2 (cytochrome P450 family 11 subfamily B member 2)
- CYP4F2 (cytochrome P450 family 4 subfamily F member 2)
- CYTH2 (cytohesin 2)
- DIABLO (diablo IAP-binding mitochondrial protein)
- DIAPH3 (diaphanous related formin 3)
- DOCK3 (dedicator of cytokinesis 3)
- EDN1 (endothelin 1)
- EFHC1 (EF-hand domain containing 1)
- EGF (epidermal growth factor)
- FAS (Fas cell surface death receptor)
- FBLN1 (fibulin 1)
- FBN1 (fibrillin 1)
- FGA (fibrinogen alpha chain)
- FOXP3 (forkhead box P3)
- HBB (hemoglobin subunit beta)
- INPP5D (inositol polyphosphate-5-phosphatase D)
- IRAK3 (interleukin 1 receptor associated kinase 3)
- KRAS (KRas proto-oncogene, GTPase)
- LCAT (lecithin-cholesterol acyltransferase)
- LEP (leptin)
- LGALS9 (galectin 9)
- MAP3K2 (mitogen-activated protein kinase kinase kinase 2)
- MAPK1 (mitogen-activated protein kinase 1)
- MAPK14 (mitogen-activated protein kinase 14)
- MAPK3 (mitogen-activated protein kinase 3)
- MMP9 (matrix metallopeptidase 9)
- NEWENTRY
- NFATC1 (nuclear factor of activated T cells 1)
- NFKB1 (nuclear factor kappa B subunit 1)
- NRG1 (neuregulin 1)
- PANX1 (pannexin 1)
- PRPS1 (phosphoribosyl pyrophosphate synthetase 1)
- RAC1 (Rac family small GTPase 1)
- RETN (resistin)
- SLC6A4 (solute carrier family 6 member 4)
- SOCS1 (suppressor of cytokine signaling 1)
- TBXA2R (thromboxane A2 receptor)
- TGFB1 (transforming growth factor beta 1)
- TIMP1 (TIMP metallopeptidase inhibitor 1)
- TLR3 (toll like receptor 3)
- TLR7 (toll like receptor 7)
- TNFRSF11B (TNF receptor superfamily member 11b)
- TNNT1 (troponin T1, slow skeletal type)
- TP53 (tumor protein p53)
- VAMP7 (vesicle associated membrane protein 7)
- WASF1 (WASP family member 1)
- WASF2 (WASP family member 2)
- WASF3 (WASP family member 3)
- XIAP (X-linked inhibitor of apoptosis)

Gene set: wave
